Organism: Homo sapiens
Source: miEAA, miRTarBase mature

microRNAs (37):
hsa-miR-6797-5p hsa-miR-6805-5p hsa-miR-6885-5p hsa-miR-149-3p hsa-miR-4310 hsa-miR-6795-5p hsa-miR-7109-5p hsa-miR-324-5p hsa-miR-874-5p hsa-miR-6887-3p hsa-miR-6862-5p hsa-miR-6787-3p hsa-miR-4253 hsa-miR-328-5p hsa-miR-3622b-5p hsa-miR-4749-3p hsa-miR-6775-5p hsa-miR-6733-5p hsa-miR-6720-5p hsa-miR-7157-5p hsa-miR-6849-3p hsa-miR-4793-5p hsa-miR-6870-5p hsa-miR-6512-3p hsa-miR-1249-5p
hsa-miR-6739-5p hsa-miR-3153 hsa-miR-5584-5p hsa-miR-6887-5p hsa-miR-4728-5p hsa-miR-5681a hsa-miR-4723-5p hsa-miR-7111-5p hsa-miR-6825-5p hsa-miR-5698 hsa-miR-6883-5p hsa-miR-6785-5p

microRNA set: MGAT5B
